Goblet cell_Colon_Human
Homo sapiens, Harmonizome dataset CellMarker Gene-Cell Type Associations

Goblet cell cell from Colon tissue from Human (CL_0000160) (CellMarker)

Set type: cell type
Association: gene-cell type associations by data aggregation
Measurement: association by data aggregation

Genes (9):
CA1 CLCA1 FFAR4 MUC2 MUC4 SPINK4 TFF1 TFF3 ZG16
